CUCGCGC
Arabidopsis thaliana, miEAA, miRBase Seed family mature

microRNAs (2):
- ath-miR5642a
- ath-miR5642b
